# L-valine catabolic process

Organism: Macaca mulatta
Source: Gene Ontology annotations
Aspect: biological process
Evidence codes: IBA biological aspect of ancestor; IEA electronic annotation

The chemical reactions and pathways resulting in the breakdown of L-valine.

Genes annotated directly (9):
- BCAT2 (branched chain amino acid transaminase 2): involved in, IBA; IEA
- BCKDHB (branched chain keto acid dehydrogenase E1 subunit beta): involved in, IEA
- DBT (dihydrolipoamide branched chain transacylase E2): involved in, IEA
- ECHS1 (enoyl-CoA hydratase, short chain 1): involved in, IEA
- HIBADH (3-hydroxyisobutyrate dehydrogenase): involved in, IEA; IBA
- HIBCH (3-hydroxyisobutyryl-CoA hydrolase): involved in, IEA; IBA
- BCAT1 (branched chain amino acid transaminase 1): involved in, IBA; IEA
- ACAD8 (acyl-CoA dehydrogenase family member 8): involved in, IBA
- ALDH6A1 (aldehyde dehydrogenase 6 family member A1): involved in, IBA; IEA

Identifier: GO:0006574
Synonyms: valine breakdown; valine catabolism; valine degradation
Parent terms: is a branched-chain amino acid catabolic process; is a proteinogenic amino acid catabolic process
